# utilization of carbon source: absent (maltose)

Organism: Saccharomyces cerevisiae S288C
Source: Saccharomyces Genome Database phenotype annotations

Genes whose perturbation gives this phenotype (3):
- MAL11 (alpha-glucoside permease): reduction of function, classical genetics PMID:6387396
- MAL12 (alpha-glucosidase MAL12): conditional, classical genetics, elevated temperature (37°C), mutant is able to ferment maltose at 23 deg C PMID:6387396
- MAL13 (transcription factor MAL13): reduction of function, classical genetics PMID:6387396

Parent terms: is a utilization of carbon source: absent
